# LINC02052

Organism: Homo sapiens
Source: Enrichr library lncHUB lncRNA Co-Expression
Set type: genes whose expression correlates most with the named gene across public RNA-seq samples
Resource: https://amp.pharm.mssm.edu/lnchub/

Genes (100):
- FXYD6 (FXYD domain containing ion transport regulator 6)
- PLN (phospholamban)
- TAGLN (transgelin)
- DNAJB5 (DnaJ heat shock protein family (Hsp40) member B5)
- ADAMTS10 (ADAM metallopeptidase with thrombospondin type 1 motif 10)
- EPHB1 (EPH receptor B1)
- PCDHGA1 (protocadherin gamma subfamily A, 1)
- ZDHHC22 (zDHHC palmitoyltransferase 22)
- DGKG (diacylglycerol kinase gamma)
- NIM1K (NIM1 serine/threonine protein kinase)
- GRIA4 (glutamate ionotropic receptor AMPA type subunit 4)
- ITGA7 (integrin subunit alpha 7)
- CRMP1 (collapsin response mediator protein 1)
- VXN (vexin)
- PCYT1B (phosphate cytidylyltransferase 1B, choline)
- IRAG1 (inositol 1,4,5-triphosphate receptor associated 1)
- LHFPL3 (LHFPL tetraspan subfamily member 3)
- SLC24A3 (solute carrier family 24 member 3)
- INKA2 (inka box actin regulator 2)
- TMEM47 (transmembrane protein 47)
- NLGN3 (neuroligin 3)
- RAB9B (RAB9B, member RAS oncogene family)
- ZBTB47 (zinc finger and BTB domain containing 47)
- SYT11 (synaptotagmin 11)
- RASSF2 (Ras association domain family member 2)
- DSCAM (DS cell adhesion molecule)
- LRRTM3 (leucine rich repeat transmembrane neuronal 3)
- POMGNT2 (protein O-linked mannose N-acetylglucosaminyltransferase 2 (beta 1,4-))
- FRMPD3 (FERM and PDZ domain containing 3)
- SLC35F1 (solute carrier family 35 member F1)
- SPEG (striated muscle enriched protein kinase)
- ITGA8 (integrin subunit alpha 8)
- PCDHGA10 (protocadherin gamma subfamily A, 10)
- MICAL1 (microtubule associated monooxygenase, calponin and LIM domain containing 1)
- FAM236D (family with sequence similarity 236 member D)
- MYH11 (myosin heavy chain 11)
- BAALC (BAALC binder of MAP3K1 and KLF4)
- LRRC7 (leucine rich repeat containing 7)
- CDKN2C (cyclin dependent kinase inhibitor 2C)
- NLGN2 (neuroligin 2)
- GIPC3 (GIPC PDZ domain containing family member 3)
- IGSF9B (immunoglobulin superfamily member 9B)
- SCN3A (sodium voltage-gated channel alpha subunit 3)
- MTCL3 (MTCL family member 3)
- LRRTM2 (leucine rich repeat transmembrane neuronal 2)
- CSRP2 (cysteine and glycine rich protein 2)
- TMEM108 (transmembrane protein 108)
- CASQ2 (calsequestrin 2)
- MTSS2 (MTSS I-BAR domain containing 2)
- ASIC4 (acid sensing ion channel subunit family member 4)
- SLAIN1 (SLAIN family member 1)
- PLXNA4 (plexin A4)
- FBXL22 (F-box and leucine rich repeat protein 22)
- TNR (tenascin R)
- RNF112 (ring finger protein 112)
- TGFB1I1 (transforming growth factor beta 1 induced transcript 1)
- GRIK2 (glutamate ionotropic receptor kainate type subunit 2)
- C3orf70 (chromosome 3 open reading frame 70)
- ADAM22 (ADAM metallopeptidase domain 22)
- PCDHGC3 (protocadherin gamma subfamily C, 3)
- TRPC4 (transient receptor potential cation channel subfamily C member 4)
- SPECC1 (sperm antigen with calponin homology and coiled-coil domains 1)
- SUSD5 (sushi domain containing 5)
- ADGRL3 (adhesion G protein-coupled receptor L3)
- PCDHGA4 (protocadherin gamma subfamily A, 4)
- TRIM9 (tripartite motif containing 9)
- HMCN2 (hemicentin 2)
- ASTN1 (astrotactin 1)
- RASL12 (RAS like family 12)
- DENND5A (DENN domain containing 5A)
- VWC2L (von Willebrand factor C domain containing 2 like)
- NCAM1 (neural cell adhesion molecule 1)
- PCDHGC4 (protocadherin gamma subfamily C, 4)
- SH3BGR (SH3 domain binding glutamate rich protein)
- MAP3K7CL (MAP3K7 C-terminal like)
- PLEKHO1 (pleckstrin homology domain containing O1)
- MYL9 (myosin light chain 9)
- LMOD1 (leiomodin 1)
- ZNF711 (ZFX family zinc finger ZNF711)
- CFL2 (cofilin 2)
- RPE65 (retinoid isomerohydrolase RPE65)
- TTLL7 (tubulin tyrosine ligase like 7)
- MAP1B (microtubule associated protein 1B)
- DPYSL3 (dihydropyrimidinase like 3)
- RAB33A (RAB33A, member RAS oncogene family)
- GPR173 (G protein-coupled receptor 173)
- GRIA3 (glutamate ionotropic receptor AMPA type subunit 3)
- FHL5 (four and a half LIM domains 5)
- GALNT13 (polypeptide N-acetylgalactosaminyltransferase 13)
- DNAJC18 (DnaJ heat shock protein family (Hsp40) member C18)
- RAB23 (RAB23, member RAS oncogene family)
- KCNMB1 (potassium calcium-activated channel subfamily M regulatory beta subunit 1)
- DACT3 (dishevelled binding antagonist of beta catenin 3)
- EPN2 (epsin 2)
- ASB2 (ankyrin repeat and SOCS box containing 2)
- JPH2 (junctophilin 2)
- C8orf88 (chromosome 8 open reading frame 88)
- TCEAL2 (transcription elongation factor A like 2)
- GPR21 (G protein-coupled receptor 21)
- SEL1L2 (SEL1L2 adaptor subunit of SYVN1 ubiquitin ligase)
